Organism: Gallus gallus
Source: Gene Ontology annotations
Aspect: biological process
Evidence codes: IEA electronic annotation

Genes annotated directly (1):
- SIGIRR (single Ig and TIR domain containing): involved in, IEA

GO term: negative regulation of Toll signaling pathway
Any process that stops, prevents, or reduces the frequency, rate or extent of the Tl signaling pathway.
Identifier: GO:0045751
Synonyms: down regulation of Toll signaling pathway; down-regulation of Toll signaling pathway; downregulation of Toll signaling pathway; negative regulation of Tl signaling pathway; negative regulation of Tl signalling pathway
Parent terms: is a regulation of Toll signaling pathway; is a negative regulation of signal transduction
Regulates: negatively regulates Toll signaling pathway
